Organism: Homo sapiens
Source: miEAA, GO Annotations indirect mature

microRNAs (54):
- hsa-miR-516b-3p
- hsa-miR-5193
- hsa-miR-7110-3p
- hsa-miR-148a-3p
- hsa-miR-98-5p
- hsa-miR-4722-3p
- hsa-miR-302a-5p
- hsa-miR-6862-5p
- hsa-miR-6817-3p
- hsa-miR-216b-5p
- hsa-miR-3945
- hsa-miR-24-3p
- hsa-miR-6847-3p
- hsa-miR-214-5p
- hsa-miR-4667-3p
- hsa-miR-942-5p
- hsa-miR-6514-3p
- hsa-miR-345-5p
- hsa-miR-4284
- hsa-miR-4264
- hsa-miR-6860
- hsa-miR-612
- hsa-miR-7162-5p
- hsa-miR-1470
- hsa-miR-483-3p
- hsa-miR-6727-3p
- hsa-miR-6836-3p
- hsa-miR-4469
- hsa-miR-6873-3p
- hsa-miR-148b-3p
- hsa-miR-378a-5p
- hsa-miR-4253
- hsa-miR-5189-5p
- hsa-miR-516a-3p
- hsa-miR-6749-3p
- hsa-miR-4797-3p
- hsa-miR-6778-3p
- hsa-miR-10a-5p
- hsa-miR-1285-3p
- hsa-miR-484
- hsa-miR-3622b-5p
- hsa-miR-216a-5p
- hsa-miR-6829-3p
- hsa-miR-1237-3p
- hsa-miR-302c-3p
- hsa-miR-6811-3p
- hsa-miR-660-3p
- hsa-miR-1248
- hsa-miR-152-3p
- hsa-miR-6747-3p
- hsa-miR-3187-5p
- hsa-miR-9-3p
- hsa-miR-520f-3p
- hsa-miR-6791-3p

microRNA set: sorbitol catabolic process (GO:0006062)
